Organism: Homo sapiens
Source: Harmonizome dataset Pathway Commons Protein-Protein Interactions
Set type: interacting protein
Association: protein-protein associations from low-throughput or high-throughput protein-protein interaction data
Measurement: association by data aggregation

Genes (9):
- ALX4 (ALX homeobox 4)
- E2F4 (E2F transcription factor 4)
- POT1 (protection of telomeres 1)
- PWP1 (PWP1 homolog, endonuclein)
- SEC23B (SEC23 homolog B, COPII component)
- SOX10 (SRY-box transcription factor 10)
- TERF1 (telomeric repeat binding factor 1)
- TINF2 (TERF1 interacting nuclear factor 2)
- ZDHHC17 (zDHHC palmitoyltransferase 17)

Set: HOXA3
homeobox A3. In vertebrates, the genes encoding the class of transcription factors called homeobox genes are found in clusters named A, B, C, and D on four separate chromosomes. Expression of these proteins is spatially and temporally regulated during embryonic development. This gene is part of the A cluster on chromosome 7 and encodes a DNA-binding transcription factor which may regulate gene expression, morphogenesis, and differentiation. Three transcript variants encoding two different isoforms have been found for this gene. [provided by RefSeq, Jul 2008] (NCBI Entrez Gene Database, 3200)
Link: http://www.ncbi.nlm.nih.gov/gene/3200
